Compound: SKF-97620
Species: Homo sapiens
Database: Probes & Drugs

Targets (34):
- GSPT1 (G1 to S phase transition 1): inhibitor; biochemical pActivity 6.18
- MAPK1 (mitogen-activated protein kinase 1): inhibitor; biochemical pActivity 5.87
- SLC25A6 (solute carrier family 25 member 6): inhibitor; biochemical pActivity 5.85
- PIK3C3 (phosphatidylinositol 3-kinase catalytic subunit type 3): inhibitor; biochemical pActivity 6.07
- PI4K2B (phosphatidylinositol 4-kinase type 2 beta): biochemical pActivity 4.03
- PRKDC (protein kinase, DNA-activated, catalytic subunit): inhibitor; biochemical pActivity 6.23
- PIK3CA (phosphatidylinositol-4,5-bisphosphate 3-kinase catalytic subunit alpha): inhibitor; biochemical pActivity 7.27
- PI4KA (phosphatidylinositol 4-kinase alpha): inhibitor; biochemical pActivity 6.26
- CLK1 (CDC like kinase 1): inhibitor; biochemical pActivity 5.9
- PIK3C2B (phosphatidylinositol-4-phosphate 3-kinase catalytic subunit type 2 beta): inhibitor; biochemical pActivity 6.4
- CSNK1G3 (casein kinase 1 gamma 3): inhibitor; biochemical pActivity 5.74
- ROCK2 (Rho associated coiled-coil containing protein kinase 2): inhibitor; biochemical pActivity 5.72
- EPHA1 (EPH receptor A1): inhibitor; biochemical pActivity 6.08
- SMC2 (structural maintenance of chromosomes 2): inhibitor; biochemical pActivity 5.78
- PI4K2A (phosphatidylinositol 4-kinase type 2 alpha): biochemical pActivity 4.03
- ATR (ATR checkpoint kinase): inhibitor; biochemical pActivity 6.36
- PIK3CD (phosphatidylinositol-4,5-bisphosphate 3-kinase catalytic subunit delta): inhibitor; biochemical pActivity 7.69
- PTK2 (protein tyrosine kinase 2): inhibitor; biochemical pActivity 5.94
- SLC25A4 (solute carrier family 25 member 4): inhibitor; biochemical pActivity 5.85
- CLK4 (CDC like kinase 4): inhibitor; biochemical pActivity 5.96
- CSNK1A1 (casein kinase 1 alpha 1): inhibitor; biochemical pActivity 5.69
- AAK1 (AP2 associated kinase 1): inhibitor; biochemical pActivity 5.79
- GSPT2 (G1 to S phase transition 2): inhibitor; biochemical pActivity 6.18
- PIK3CB (phosphatidylinositol-4,5-bisphosphate 3-kinase catalytic subunit beta): inhibitor; biochemical pActivity 6.47
- ROCK1 (Rho associated coiled-coil containing protein kinase 1): inhibitor; biochemical pActivity 5.75
- STRADA (STE20 related adaptor alpha): inhibitor; biochemical pActivity 5.65
- MTOR (mechanistic target of rapamycin kinase): inhibitor; biochemical pActivity 6.66
- MAPK14 (mitogen-activated protein kinase 14): inhibitor; biochemical pActivity 6.07
- PLK1 (polo like kinase 1): inhibitor; biochemical pActivity 5.64
- PIK3C2A (phosphatidylinositol-4-phosphate 3-kinase catalytic subunit type 2 alpha): inhibitor; biochemical pActivity 5.85
- ATM (ATM serine/threonine kinase): inhibitor; biochemical pActivity 7.36
- PI4KB (phosphatidylinositol 4-kinase beta): inhibitor; biochemical pActivity 6.77
- STK16 (serine/threonine kinase 16): inhibitor; biochemical pActivity 5.74
- PIK3CG (phosphatidylinositol-4,5-bisphosphate 3-kinase catalytic subunit gamma): inhibitor; biochemical pActivity 6.18
